flavin-dependent sulfhydryl oxidase activity
Aspergillus nidulans FGSC A4, Gene Ontology annotations

Catalysis of the reaction: [protein]-dithiol + O2 = [protein]-disulfide + H2O2 using FAD as a cofactor, leading to formation of disulfide bridges in proteins.

Identifier: GO:0016971
Synonyms: flavin-linked sulfhydryl oxidase activity
Parent terms: is a protein-disulfide reductase activity; is a thiol oxidase activity
Aspect: molecular function
Evidence codes: IBA biological aspect of ancestor; IEA electronic annotation

Genes annotated directly (2):
- ANIA_03027 (flavin-linked sulfhydryl oxidase): enables, IBA; IEA
- ANIA_03759 (flavin-linked sulfhydryl oxidase ERV2): enables, IBA; IEA
